microRNA set: ADHFE1
Species: Homo sapiens
Database: miEAA, NPInter mature

microRNAs (40):
- hsa-miR-106a-3p
- hsa-miR-1200
- hsa-miR-1226-3p
- hsa-miR-1244
- hsa-miR-1267
- hsa-miR-1271-5p
- hsa-miR-1299
- hsa-miR-15a-3p
- hsa-miR-186-3p
- hsa-miR-1915-3p
- hsa-miR-192-3p
- hsa-miR-196a-3p
- hsa-miR-196b-3p
- hsa-miR-199a-3p
- hsa-miR-199b-3p
- hsa-miR-2115-3p
- hsa-miR-217-5p
- hsa-miR-29a-3p
- hsa-miR-29b-2-5p
- hsa-miR-29c-3p
- hsa-miR-3065-3p
- hsa-miR-31-3p
- hsa-miR-3127-5p
- hsa-miR-3129-5p
- hsa-miR-3188
- hsa-miR-367-3p
- hsa-miR-374b-3p
- hsa-miR-4307
- hsa-miR-432-3p
- hsa-miR-494-3p
- hsa-miR-544b
- hsa-miR-548p
- hsa-miR-551b-3p
- hsa-miR-578
- hsa-miR-623
- hsa-miR-660-5p
- hsa-miR-671-3p
- hsa-miR-888-3p
- hsa-miR-96-3p
- hsa-miR-98-5p
